Set: MP_SHORT_FRONTAL_BONE
Species: Mus musculus
Database: MSigDB 2026.2.Mm, Mammalian Phenotype Ontology
Description: reduced length of the bone forming the forehead and roof of the eye orbit
Exact source: MP:0004380

Members (13):
Alkbh1, Ankrd11, B3glct, Bmp4, Crkl, Fgfr2, Fgfr3, Gt(ROSA)26Sor, Lztr1, Phex, Rps6ka3, Slc10a7, Tmco1
